Compound: VEGFR 2 Kinase inhibitor I
Species: Homo sapiens
Database: Probes & Drugs

Targets (8):
- FGFR1 (fibroblast growth factor receptor 1): biochemical pActivity 5.3
- RET (ret proto-oncogene): cellular pActivity 6.12
- FLT1 (fms related receptor tyrosine kinase 1): biochemical pActivity 7.16
- KDR (kinase insert domain receptor): inhibitor; biochemical pActivity 7.15
- ALK (ALK receptor tyrosine kinase): biochemical pActivity 5.27
- ABL1 (ABL proto-oncogene 1, non-receptor tyrosine kinase): biochemical pActivity 4.72
- FLT3 (fms related receptor tyrosine kinase 3): biochemical pActivity 5.37
- PDGFRB (platelet derived growth factor receptor beta): cellular pActivity 5.4
